Organism: Xenopus tropicalis
Source: Alliance of Genome Resources disease annotations
Evidence codes: IEA electronic annotation

Associated genes (1):
- thoc1 (THO complex 1 protein): implicated via orthology, IEA based on THOC1 (Hsa)

Disease: autosomal dominant nonsyndromic deafness 86
An autosomal dominant nonsyndromic deafness characterized by late-onset progressive hearing loss through p53-mediated hair cell apoptosis that has material basis in heterozygous mutation in the THOC1 gene on chromosome 18p11.
Identifier: DOID:0070610
Synonyms: Deafness, autosomal dominant 86; DFNA86; HEARING LOSS, AUTOSOMAL DOMINANT 86
Parent terms: is a autosomal dominant nonsyndromic deafness
